# carbohydrate derivative metabolic process

Organism: Caenorhabditis elegans
Source: Gene Ontology annotations
Aspect: biological process
Further genes annotated only to more specific terms: 442
Evidence codes: IEA electronic annotation

The chemical reactions and pathways involving carbohydrate derivative.

Genes annotated directly: involved in, IEA (5):
cdd-1, cdd-2, gfat-1, gfat-2, gpi-1

Identifier: GO:1901135
Synonyms: carbohydrate derivative metabolism
Parent terms: is a metabolic process
Child terms with annotated genes: fructose 6-phosphate metabolic process (2); fructose 2,6-bisphosphate metabolic process (2); aminoglycan metabolic process (26); amino sugar metabolic process (19); pentose-phosphate shunt, oxidative branch (3); glycoprotein metabolic process (163); nucleoside metabolic process (24); nucleotide-sugar metabolic process (26); 2'-deoxyribonucleotide metabolic process (7); glycoside metabolic process (17); glyceraldehyde-3-phosphate metabolic process (8); ribose phosphate metabolic process (135); fructose 1,6-bisphosphate metabolic process (4); beta-D-galactose catabolic process via UDP-galactose, Leloir pathway (4); glucose 6-phosphate metabolic process (10); alditol phosphate metabolic process (6); carbohydrate derivative catabolic process (94); carbohydrate derivative biosynthetic process (320); liposaccharide metabolic process (47)
